# MTOR (mechanistic target of rapamycin kinase) (part 2 of 2)

Organism: Homo sapiens
Source: TFLink, small- and large-scale evidence

Targets, continued:
DPY19L1, DCTN4, C13orf46, PDE4C, AEBP2, CADPS, ZFP90, RAB44, RAB7A, PCSK7, PCSK1, PCDHGA5, OGFR, BLOC1S1, ADAMTS18, YIPF1, EMC4, CCNF, AAAS, ZKSCAN2, C19orf38, ATIC, USP45, HMCN2, C8orf76,
TIMM44, FAM185A, AMTN, ACSS2, CTSZ, PPRC1, CARHSP1, PLCE1, FAM227B, NGDN, SINHCAF, IPO11, ARL8B, FA2H, COX8C, PACRG, ZNF17, DAND5, MIS18A, SPRING, SEC62, SYP, HMGB1, GRM4, NUP85,
LRRC14B, DUS2, RADIL, PPP4R3A, PRH1, CSDE1, MLLT1, NUMB, FGFR1, DDX17, CIPC, NUDT6, CAPN13, CDCA5, CSNK1G2, MTRES1, ECT2, BCAP29, BMF, HINT1, PPP6R2, SLC30A6, SVIP, ATP5F1A, DDX18,
ATG12, GORASP2, AMMECR1L, BAG3, TNFRSF10A, NLGN1, MYEF2, NUCB2, MNT, HECTD3, ZNF726, ERI3, TMPPE, TMEM254, PRKAG2, ZNF324B, TMEM250, POLR1F, CERS1, DDX3Y, KANTR, RIN3, SH3PXD2B, PPIG, RASSF9,
GEMIN6, EHMT1, HEBP2, WNT10A, IER2, DCAF8, ERGIC1, TMEM41A, VPS25, POLDIP2, CTSC, ZNF707, FAM43A, POLD1, ZNF706, TRAF6, AIDA, CCDC126, TTC8, PRAME, CLINT1, SELENOH, CDH23, BEND6, DNAJC11,
EPHX2, WDR59, HCFC1R1, VWC2L, CALCRL, MCM4, DNMT3A, TRIM16L, ATP8B1, FGF12, PSMD3, ZNF529, SLC35F1, HENMT1, EIF4G3, SECISBP2L, FAM53C, FAM13C, SPRYD7, GUCY1A2, RILPL2, CAPG, POFUT1, TXNDC16, FKBP14,
PEX10, TRUB1, RNASE4, IP6K2, PRDM15, MTUS1, ZNF133, ESPL1, BEGAIN, TMEM39B, ARFRP1, STRADB, CDK4, SKIC2, SAR1A, ZNF45, PRCP, GATB, TAF2, PSMG3, TCF25, NRBF2, GCLC, GNAS, ABCB6,
TMEM259, ZNF582, SNAP23, ELAVL1, AGPAT3, LMAN2L, SECISBP2, PLA2G15, PAX6, RPL36, ANKRD46, UQCRB, NOX5, RNF10, RBM41, B3GLCT, STMP1, HHATL, H2BC18, ARID1B, GSTA4, ZFP36L1, PKN2, POR, AMIGO1,
VPS33A, HOOK1, SEC24C, ZNF749, TOR1A, TCERG1L, LRRC46, BPTF, GGH, ZNF490, ASDURF, ZFYVE19, MTA1, ARID3A, H2BC11, IGSF9, PNKP, H3-3A, CD4, RNF157, STKLD1, LHX3, NOM1, INO80B-WBP1, NEFM,
LRP12, MAST3, ZNF219, ZNF658, TEAD1, TRIM45, LRIG2, LAD1, SPATA20, ATF7, JKAMP, TRMT1, PNRC1, ZFAND6, PPFIA4, PI4K2B, EPHA1, SPTBN4, UBE2B, SPAG17, TM2D2, CALR3, ALB, FYCO1, AQP1,
SLC9A1, LAMA3, PPM1H, FKBP4, C17orf67, NFKBIB, LRRC7, DZIP1L, RXFP3, SMARCE1, CSTF1, ITGA7, MEN1, LACTB2, GPS1, DUSP7, ERP29, CDC42BPG, MIMS1, PKIB, MKRN3, TIMM23, ARK2N, USP15, STEEP1,
ARHGAP23, CNPY2, STUM, SNW1, SPNS1, FBXO32, KATNBL1, PHYH, SRI, GOLGA3, ALKBH2, CSNK2A1, KLHL12, GTF2IRD1, ABHD12, ABCA4, CASP7, COX19, RFESD, NCOA4, NRIP3, USP19, FADS2, RPS28, ZNF768,
KBTBD4, NPTX1, DPH1, ARTN, NDUFAF3, ZNF415, DLST, COBLL1, SF3B3, FTSJ1, ZMYND8, AKR7L, TSSK3, NKAPD1, WTAP, CDC123, HCFC2, FAM13A, MAP3K9, FBXW8, ADORA2A, DKK3, CDON, TRIM59, MMEL1,
USP28, RBPMS2, TXNDC9, MTRF1, ALDH3B2, KLRK1, DDC, ABCB10, FST, TEX38, NEDD4L, TYW1, ZBED8L, FANCA, ZNF561, ARF1, USP49, HDGFL2, SERPINI1, KLF3, TMTC1, AKAP13, F2, TFE3, BMPR1B,
KITLG, IL15RA, ACADM, NUP107, ATOSB, RIC3, C1QBP, APP, DCTN2, HEXA, RSAD1, KLHL20, ATG4C, ITGB1BP1, PNRC2, POLR1B, CNBD2, NDUFS8, RPS14, ISOC2, METTL2B, ZNF253, NFXL1, FAM237A, MARK2,
RYK, PRKAB1, RIMS1, NEGR1, SLC35F5, ADORA1, RNF4, CLUH, SORBS1, FBXW11, KMT2D, NSD1, SGPP1, FAM204A, PET117, RARB, RABEP2, MPDZ, MRPL9, KLLN, USP10, AKAIN1, TATDN3, HSPB9, TMEM161A,
LRG1, BLOC1S5, LMAN1, CCDC180, EXTL3, EPS15, ALKBH1, ADAP2, ABR, CCBE1, SPPL2B, TMUB1, PDE6D, CCDC88B, MKNK2, WASHC2C, DKK1, TNFRSF1B, PPFIA3, BET1, UBE2H, HSD11B1L, ZNF7, EPN3, SEC63,
ZNF304, NUF2, AMBRA1, PLEKHG2, GPR35, ARPC4-TTLL3, NUCKS1, SMARCA1, SACM1L, NDUFC2-KCTD14, SMCO4, KSR1, GNL3L, SLC19A1, GHDC, ANKMY2, CNOT11, TUBGCP3, MBTPS2, LMF1, CHAF1B, HDHD3, AARS2, MAP1S, CLVS1,
GMEB1, GRM1, GTF2E1, CANT1, METTL26, LRRC27, FAM3A, NR1H2, SBDS, DUSP19, INO80C, TRIM4, AMDHD2, GPR108, SPART, ECH1, IL17D, CFAP410, VAPA, PHLPP1, FBLN7, HADHA, PPCDC, FAM234B, SSBP3,
FADS3, CCDC198, SNRNP27, SCARA5, ARHGEF12, SAAL1, PANK4, GNAI2, RPP40, TNRC18, RPS11, ARID1A, CRACD, FRY, FAM107B, LCOR, LRRC63, TRIQK, PTGS2, TSNAXIP1, SOD1, BNIP1, HSPH1, MRPL16, CDK5RAP2,
COG8, SIDT2, ANTKMT, FBXO7, KDM4C, XPO1, NDUFS3, TRPC7, PDSS1, IFRD1, FRMD5, COA6, GPX8, MATN2, KIF2A, RPL22, POGK, KLHL26, IRF9, SCAPER, UBQLN2, HACE1, CLEC16A, ST3GAL2, TMEM161B,
PGBD2, DCUN1D4, CCT3, DRAP1, RAB11FIP3, TMEM134, ZNF555, TTBK1, INO80E, MAPK8IP3, TMEM181, TTC6, FOXK1, CFAP77, SMTN, CSTF3, CDK8, PNLIPRP1, FEN1, TMEM60, TMEM59, VKORC1, RAB18, TMOD2, FICD,
CNOT6, GRK2, ZNF629, SACK1D, LRRC8D, MARCHF7, NBPF19, POC1B, CDC73, RAB3GAP2, RCC1, COMMD4, DHDDS, RPL12, UNC13A, TERF2, PGBD5, MAPK11, POLR3E, DZANK1, VANGL1, HEMGN, SH2B1, KIF13A, GSTO1,
LRRC41, DARS2, CFAP206, PRDM10, PCLAF, PKP4, MARVELD1, BTG3, SLC7A6OS, FAN1, CENPM, DSG2, PAPSS1, ZFPL1, SUGCT, TTC4, ZNF146, RABEP1, ZNF85, WBP1L, TULP3, RBM48, ANKH, ZMYND15, ANXA11,
RCAN2, RPH3A, SCFD2, CHMP6, JUND, INF2, TIGD4, RGSL1, SLC20A2, PPM1A, DHX8, SMARCB1, STX19, RBM17, PON1, NDUFC1, ATP13A1, PATL1, VPS11, CENPK, OGFOD3, TUBG2, GARIN5A, TFDP2, FAM193B,
ABI1, MIER1, LCE1F, YY1AP1, SUMO2, KDM8, SYT6, ARAP2, SUMF1, ALKBH8, KDM3A, CAPZA1, VPS8, DNAJB13, PSMA1, RBM7, DYNC1I2, ZIK1, CHRNA2, HSPB1, SH3GL1, COMMD7, SETMAR, PTPRS, KIF26B,
PDCL, SARAF, KLHL9, GADD45A, TRMT1L, PIGL, MBTPS1, KIF25, CC2D1B, MCCC1, STK17A, CARINH, CYRIB, NLRP8, RAB6A, ARSA, APC2, NDE1, MIER2, ITGB2, CFAP97, MCF2L, RRP1, ATP2B4, PSMD6,
CYP3A43, ODAM, TTLL7, TASOR2, AP2M1, PTGES3L, N4BP2, VMA12, NHEJ1, TBC1D9B, CAB39, MYO10, EIF3M, UBE2V1, ADAMTS9, TOMM22, ZSCAN31, NICOL1, SFT2D2, SNAP47, ACTA1, USP3, CCDC14, WT1, IL17C,
BCOR, BARD1, KIF15, ARSG, RUNDC1, NIPA2, COQ7, EFCAB14, MRPL54, MED7, ZNF774, PIPOX, NONO, SNRPD1, M6PR, XKR9, MECR, GALNT1, SLC38A7, AKR1C3, GRIP1, MRLN, MEAF6, LTBR, DCTN5,
VPS29, ZNF628, EID2B, ARPC4, SNTG1, HIVEP1, FAAP20, IREB2, SEMA4B, KIAA1549, VRK3, GPC3, TTLL4, ANKRD31, ISYNA1, RBPJL, SOX12, BUD31, KLRG1, INHBC, TIGD5, LIMD1, C1orf35, C19orf73, KLHDC2,
ZNF207, BCAS1, NTAN1, USP4, PCSK2, TRAPPC12, CLDND1, SHPK, ANKFY1, TRDMT1, ABITRAM, GALNT18, NFIX, DCP1A, SNRPC, ROBO3, HMGXB4, PLCXD2, DHX30, TXNDC12, CEBPG, RTTN, RABAC1, SNURF, CDK5R1,
HSPA9, WWC2, METTL5, EIF3E, SLC9A6, VGF, LDLR, HRH3, STX5, MAN1A2, MACROD2, PORCN, KCNN3, RPL26, LRATD2, ZNF570, DNM2, ZNF274, ZNF821, METTL15, HACD3, CDCA3, ELF5, GLOD4, RPL22L1,
GTF3C3, CNST, RAB12, RNMT, FAM228B, LPCAT3, PMEPA1, FASTKD5, ALG6, HROB, PPP2R5B, PAQR7, GDI1, HOXA13, TMED3, SLC44A2, SLC25A13, CLNK, FMNL3, NDUFAF6, DNER, ACTR10, THRA, SEL1L, CLIP3,
NSL1, TRIP12, C6orf62, DDIAS, ZFP1, GRM6, CHCHD2, CCNL2, MAD2L2, MDH1, CEP15, MOB3A, PJA2, ZNF518A, FSBP, PITHD1, LRIG3, ADAR, ADPRHL1, GRK6, PREX1, NWD1, ANKRD13C-DT, TAF11, PRLR,
TTC5, ZNF141, ACTN4, UNC80, BRIX1, ZGLP1, UBA1, RBM4B, FAM117B, AGK, FGL1, VPS13D, CCDC86, GLI4, HARS2, CDCA2, PIP4P2, HNRNPU, ZNF184, RXRA, C1orf105, OPRM1, STRAP, CEP128, USP54,
ZNF408, PPFIA2, PPP1R9B, SLC25A29, SLC41A3, BDNF, PPID, HYAL2, KDM4A, ZNF770, LMOD3, STN1, IRF2BP2, UBL7, RNASEH2C, SHFL, SPICE1, CITED1, SIRAL2, YJU2, RAP2B, TRAK1, ZNF229, SNRPN, ZNF302,
CDK9, FYRD1, MED16, KAZALD1, MRPL10, RUFY1, RUNX1, PRKCD, GLS2, ZNF354A, ZNF814, ZCCHC4, DCK, SREK1IP1, FAM220A, MT2A, CILK1, KLHL8, SLC35A4, MBLAC2, PELI2, BSX, ZBTB16, FAM153A, MED22,
LAMTOR2, SSR1, TNFAIP1, LGI3, COG2, CTNNA1, HELQ, DNLZ, FOXK2, SETD2, C21orf91, CHMP1B, SLC10A7, RNF187, FBXO36, UQCR11, AATF, NUDT12, USP36, NMD3, IGFBP3, CXCL8, PTPN4, IQUB, USP2,
RPS16, PDHB, MTDH, ENO1, IGHMBP2, DET1, CCDC137, RBM34, ZC3H3, MRPS24, TMEM203, STX8, ERP44, PRKDC, OLA1, AKAP3, RAB14, NEMF, CPNE4, SHROOM3, FAM222A, CPSF2, RPGRIP1L, SLC33A1, GPR6,
H2BC12, DCP1B, PBX3, TM7SF2, HBS1L, POC1B-GALNT4, BYSL, KLHL25, GTF2IRD2B, GPR37, PTPRN, MED20, EPHB6, PFN2, IQCK, DIABLO, PTPRN2, COMMD5, TBC1D13, FAM167A, SPATA17, WDR46, GALNT9, NOC3L, AKT1,
MRAS, CHTF18, BLNK, CBX7, PRKD1, SEC24B, EIF3H, CUZD1, CHCHD3, HLTF, RAE1, ATG2A, CYP4V2, ILRUN, PDE7B, POLG2, XPO4, ADAT2, BEND3, BABAM1, ZNF268, CITED2, UFSP2, UBE2F, SLC22A15,
RALGAPA2, CHCHD4, PNPLA6, ZNF793, MRPS33, ATP1A1, NCBP3, HJV, TSNAX-DISC1, PSMD11, PIH1D2, FHIP2B, GPRASP3, TSSC4, SMPD3, NAPEPLD, KBTBD6, ING3, PHIP, ZSWIM8, SMIM13, SNRNP70, IFT38, SLC6A3, ARHGAP40,
DYNC2LI1, ARID4B, SNRPB, SEC13, GARS1, ACADVL, KMT2E, INSL6, ST3GAL6, NIPSNAP1, KCTD9, SLC25A51, KRT10, SPATA31G1, ACTR3C, NECTIN1, TBC1D19, TNK2, CTAGE1, SCO1, PLAC1, PNLIPRP3, PPP2R3B, ZFP37, RPIA,
TMEM132A, GGCX, USP40, TBC1D2, FKBP3, GATAD2A, VTN, FNBP1, CAV1, SEPTIN2, NR2F2, PIH1D1, IL40, MRFAP1L1, GNA13, KLHL17, TXNIP, EDN3, INTS12, LMNB2, NECTIN4, LRRC24, SPAG4, SOD2, PHF23,
FEM1B, CPSF1, MACROH2A1, ZNF396, HYCC1, SRPRB, ZNF550, VCPIP1, ATP11C, WBP2, TIMM22, PDE11A, CLIP2, CCSER2, ETFBKMT, TRIAP1, TLR6, KCTD18, AIMP2, TRADD, HEXIM2, B4GALT4, SLC17A3, CBX4, PLA2G4C,
OSBP2, MFSD2A, MRPS5, TBX3, HAPSTR1, FLCN, PKNOX2, CLK4, ZNF223, ANGPTL6, APBA3, PTK2, ZNF26, MRGPRX3, PLCB3, TUBA1C, CACNA2D2, TKT, CCZ1, NPTN, EIF4G2, INSL4, VTA1, ACACA, ZNF417,
TSGA10, ILF2, C2CD2L, SPIRE2, TRIO, PLAAT3, AP3B2, LMF2, ASAH1, BRF2, NSUN2, SPG11, LIN37, FBXL20, VMAC, MYH10, ABCC12, DUSP10, RNF207, FOXRED1, CTSD, SNX29, NDEL1, CLASP1, STK3,
ATOSA, CHRNA4, PPP1R16A, TMTC2, SCHIP1, BCR, NIPA1, GOLPH3, ADIPOQ, PAMR1, AZIN2, RAB11A, YTHDC2, ZBTB37, GABPB2, ZDHHC14, PNCK, NF1, YPEL1, MRPS22, CBLN3, APTX, DDX60L, BANK1, ZFYVE1,
U2SURP, ZNF106, DDX50, ACTR6, BLACE, HSPE1, MED11, NR1H3, IGSF3, DDX46, SYNJ2BP-COX16, MORC3, METTL8, EIF3F, ZNF358, NDUFA12, ZMAT1, ELOC, NAXD, CAMK2B, FOXO4, EXO1, CIAO1, EEF1D, COLQ,
AVPI1, MIGA2, DDX47, KDELR2, DERA, METTL2A, MB, SNF8, TCEANC2, DIAPH1, SRCAP, RCOR1, MACROD1, FEM1C, DISP3, KCNH6, HERC5, HDLBP, GATC, RBBP8NL, OR51A4, SLC22A10, PCYOX1, MIB1, PAF1,
RPL18, ZNF230, SLMAP, TOR1AIP1, CACYBP, LMO4, ZYG11A, MYH14, MIDEAS, ZNF10, MAT2A, ARMH1, NIP7, CLTB, PTCD3, DDIT4, SLC24A1, EEA1, SLC25A23, SETDB2, SMARCD2, ZNF501, RPS5, ARRDC2, RWDD1,
PLEKHM1, MIX23, CAMK2D, SYT5, CSTPP1, BRWD1, UBFD1, ATG5, AHCY, KLHL24, DCBLD1, F12, SRXN1, PLAGL2, UBXN2B, DNAJA1, ARPC2, SLC25A15, MROH8, TXNL4B, KLHL27, RAPH1, SRP9, H2BC15, ZDHHC4,
PPM1N, PIGT, NDUFA13, KMT5B, TMEM170A, ELOVL5, RPL4, LPAR6, UBE4A, PSMD12, TMEM69, CTSA, RPL26L1, RNF6, CALM1, SIRT2, TSPYL2, GPR21, ZNF737, PARP12, RPA2, CDC23, ZNF165, INTS1, CDH4,
AMER3, PIAS4, SYNE2, TPRKB, ZNF680, GNG4, ZFR, FOXB1, PLK5, ASF1A, CDKN1B, RAB3D, PRDM4, HMGN1, CTCF, TLL2, LASP1, TSSK6, SLC39A3, PRPSAP1, IL12RB1, TRMT13, PAAF1, TRABD2B, LYSMD1,
HSP90B1, PPARA, PYM1, AHCTF1, CLDN11, ADAM22, CNDP1, GOLGA8A, DGKE, KMT2A, SEL1L3, CDK5, PDE4A, ZNF747, NUFIP2, CHLSN, SMN1, CLUL1, CCT5, TMEM192, TAF1B, PCTP, UBE3D, PHACTR4, TNFRSF10C,
LTA4H, EXOC7, UQCRH, TMCO1, ELP1, PRMT7, ZER1, MRPL20, TNS3, SLC27A4, CLDN1, MORF4L2, RSBN1, TRAV41, POLR3K, FBXL7, GGTLC1, ZBTB39, DFFB, ZNF423, IYD, PHB1, NOXO1, KAT7, UTRN,
ZC3HC1, TLE6, JAK3, HTR5A, SKIC3, INTS5, NPL, RASAL2, ATG13, ENPP3, TERT, MYNN, SMYD3, SLC25A48, GRIP2, SDF4, TRIM14, RUSC1, ZDHHC9, TFAP4, KCNAB2, ANAPC1, COPS5, BOD1, DEF8,
SIL1, RPL6, OAZ3, GPX4, GIT2, CCP110, ZIC3, ZNF443, USP30, PKD1L2, VRK1, MAP3K6, SLC7A2, ADGRG7, DPEP1, AHSA1, HM13, ATF4, C5AR1, KLHDC8A, GPR158, BRD1, ZNF586, CYB5R1, AZIN1,
C12orf43, SLC26A2, KPNA6, PODXL2, EDN2, SH3KBP1, DNAI1, ADAM29, MEI1, MRPS10, SLC8B1, MAD2L1BP, IL17RD, CDC16, FUT6, PBK, ARRDC4, SCML1, DBI, USP47, KIAA1217, MFN1, RABGEF1, GTF3C1, ACOT6,
ACTB, CFAP70, ADAMTS14, LDHD, CTBP2, SNX16, ENTREP3, FBXL16, SLC16A2, DLG2, PRKCI, TMEM164, STARD13, PRPF18, HPS4, SYT14, PTMS, TACC1, NCOA3, ZNF28, ICE1, PDS5B, TRAV5, GABARAP, PLEKHJ1,
MARCHF4, HYAL3, ZNF507, ACMSD, ZMIZ2, AP1G2, CACNA2D4, DSE, SBNO2, AAK1, PLEKHA8, KRAS, MRPL21, TTC39C, ANXA1, UQCC6, CCDC38, KAT14, NME4, LYSMD2, MTERF1, NDUFV2, DHX34, ZNF471, FBXO15,
TRIM67, APOL2, RAB1B, GEMIN7, ZNF548, GSTA3, CRADD, ZIC4, ZMYM6, IPO13, TCTN3, NICN1, BSG, NFKBID, UBE2D1, NELL2, EPC2, ARL3, BICRAL, ADCY6, HIP1R, UBE2D4, TMEM263, MARCHF2, DCAF1,
C6orf89, ATP6V1B2, AKAP6, SPINT2, MRI1, ESCO1, DNAJA2, PLEKHB1, CASKIN2, TNIK, ERFE, NCOR1, ZNF335, TLK2, IWS1, DNAAF8, SEC23A, MAD1L1, ELAC2, FAM151B, PIK3R3, TMEM201, FAM221A, SEC14L1, GFI1B,
WDTC1, RACK1, TEX36, CKAP4, PPDPFL, SCAMP4, DRC4, RPN1, A1BG, ITFG2, GPR19, CATIP, DPY19L3, PDCD4, DSTYK, UGCG, SLC35E2B, CDIP1, POLR3F, PLXNB3, FANCM, VIRMA, TADA3, CRBN, PCM1,
GID4, HOPX, TBL1X, CENPP, RAB4A, GCLM, TBC1D31, CDH26, TRAF2, SYMPK, ZNF225, LUC7L3, ISLR2, KNL1, UBE2D2, KLRC4-KLRK1, CCNO, LRRTM3, TCF3, NR2C2AP, CAPN2, DAB1, FAF1, HOXA7, HASPIN,
NDUFB1, KCTD5, USHBP1, ZNF703, CENPT, CDCA8, CDHR3, FAAH, RNASEK-C17orf49, BHLHA15, SCGN, ACBD7, MYL6B, SRRM2, SMIM10L1, SLC35E1, TBC1D1, BAG5, SLC39A11, NBEAL1, ADH5, GPC2, SETBP1, NOXA1, SMPD4,
ZNF571, CRIPAK, ELL, CDC45, NCOA5, ANKRD28, INTS8, DUSP22, TMEM200A, DHRS3, YWHAQ, ZNF285, YARS1, KISS1, NPEPPS, CDC34, TG, ZBTB7B, TTLL1, ASCC2, URI1, CTSB, RBMS3, PLEKHA1, SEC61B,
PEX3, PGM2L1, MAPRE1, PRPF31, CYP2U1, PRR18, C1RL, CCDC136, ELMOD3, MBD6, SUDS3, RLF, RPS4X, MLH1, VPS41, CD276, PNPLA4, CCDC146, WDR45, CHTOP, PPP2R5C, ZDHHC1, TFCP2L1, CERS4, MAP3K7,
ZNF500, SPAG8, DDA1, RBM5, OPA1, RPS29, TRAPPC3, TPD52, PRDX2, MIPEP, RAPGEF1, AP2B1, STX18, ATF7IP, SNX31, HMG20A, GGPS1, TRIP10, OSBPL10, PSMD4, DNAJC17, MASTL, GLRX3, ZNF343, PDCD10,
RHPN1, TOMM40, MON2, HIRIP3, BUB1, UHRF2, CTR9, ZNF189, IQSEC1, B4GAT1, RING1, IFT81, GPHN, PDE9A, DCLRE1C, PPEF1, ZNF605, ERGIC2, SNRPB2, NCOR2, RIF1, YWHAG, CLDN10, MSL2, DBP,
UBQLN4, PIK3R2, PCDHGB6, WNT2B, PDE8A, DCLRE1B, COMMD9, HSPBP1, CHST13, CFDP1, GPR17, NCAPH2, JCHAIN, MTF2, MAPK8IP1, JMJD6, RPP30, TMEM135, UIMC1, NPPB, TIPIN, R3HCC1L, PKD2, LMAN2, ACOX2,
STK35, OSGIN1, MARK4, ASCL4, MALL, ZNF155, ZNF283, BRD3OS, C5orf58, IFT46, PNPLA3, NUBP2, GET3, CFD, P4HA1, PPM1D, FSIP2, REX1BD, KCNQ2, FSTL5, FKBP7, AP2S1, ZNF609, FBXL18, SYT4,
BDH2, BSDC1, FOXG1, DNAJC18, FAM217B, ABCA7, TRGV1, FOXP1, UCKL1, KRT15, GCNT1, RAMAC, NIPSNAP2, ZNF827, DEPDC5, CHD3, MARCHF5, CKAP5, GCC1, MED12L, NKIRAS1, STXBP5L, PICK1, SHARPIN, LRP3,
CALCOCO2, CCDC51, CYTH4, ZNF470, MED24, UGT2B15, USP39, SLC66A1LP, SPOPL, LAT2, CLEC2A, RDH11, PRSS8, CD151, KLK12, DEGS2, NECAB2, SCP2, TWF2, KAT6B, AHDC1, ZMAT2, RARA, MRPL24, RAB11FIP5,
SSBP2, ALG10, MRPS17, VWA8, PRMT8, MAN2A1, HIF3A, NTNG1, MRPS18C, COA8, SLC22A23, NMRAL1, ATP6V1H, CSPP1, ARPC5L, FBXL19, C5orf15, SWT1, CEP290, MATCAP2, TSC2, USP14, RAPGEF3, RNF121, RBM45,
C9orf72, DPM3, EFCC1, TMEM109, VPS50, PRKAB2, C2orf92, PEAK1, LSM8, TSEN15, SQSTM1, CCAR2, HAUS8, TTF1, TOMM20L, TXNDC11, PDIA5, CSNK2A2, TOGARAM1, GTF2A1, POLR3H, PRKACB, TBCD, CSRP1, RNF32,
MROH9, TCF12, ZDHHC8, FKSG51, WDPCP, MAPKBP1, LOC102724159, PHF12, DNA2, DDX25, WDR24, ARHGAP32, SEPSECS, MAP7D1, MAMSTR, MTPN, P2RX6, C7orf25, ZBTB40, TRPM8, DMC1, SIX6, CAGE1, PIGQ, TFPT,
PITPNM3, ATP1B3, DYNC2I2, ESS2, THBS1, DPP3, HK1, METTL9, REST, TTLL12, FNTB, MRNIP, DNAAF5, ATAD2B, CDC42SE1, SMARCD3, TMEM186, LIFR, ZNF280B, FAM76A, MRPS2, ARL5A, BNIP3L, PPP1R13L, POM121L2,
RNFT2, COASY, TMEM80, LTBP3, KIF17, MPHOSPH9, MITF, PLA2G7, AP1G1, CAPZB, AURKAIP1, BTG2, PEX5, FBLN2, CNTN5, TMEM127, ABHD2, MTCH1, NAE1, C6orf47, FAM111A, ST8SIA1, IFT20, RHOF, VASP,
FOXJ2, LST1, TMEM115, RPS20, BOLA1, MAPT, NUPR1, EXOC6, GTF3C4, EIF2AK2, ADGRV1, RFNG, MAX, ACOT7, GLP2R, NELFE, VTI1A, SHCBP1, SLC7A6, C2, ABCA3, C5orf22, UBXN4, PDE3B, SNAI2,
RIPK1, UFD1, MYO19, USP44, SOX6, MRPS16, TMEM72, IQCH, ARL6IP4, BCL9L, NEK7, CRY2, CTBS, TTC23, BCAS4, GRK1, TARBP2, UBE3B, RAB5C, CFAP44, ATAD5, MIGA1, RIOK2, TTLL9, HSF2BP,
ZNF718, MBD3, SLC44A1, SPOCD1, MYO15B, RBL2, CTXN2, PTPDC1, TBC1D5, EPHA5, ADAM9, MMS22L, ZNF286B, TMA7, KIF3B, DNAAF3, TDRD10, PAN3, RAP2A, POGLUT1, SCNM1, STEAP1B, DNAJC12, CMC2, EMC1,
CMIP, MED30, ARL6, SLC39A13, LUC7L2, LCP1, C19orf53, SNIP1, CEP89, NR6A1, ZNF57, ACSL4, SMARCC2, TMPRSS11F, THAP4, SNX19, GOT2, ZNF169, ZNF181, POMT2, SLC16A6, CABIN1, SMAD2, HOXD8, C2CD5,
ARHGAP42, SUSD3, MSL3, TRAF7, SLC6A6, CCNJ, EPHB4, TRPS1, KHSRP, SIPA1L3, MIA3, DNTTIP2, WIPI1, C3, LMBR1, PLPP3, SAMD13, ZNF235, ULK2, HABP2, KRT7, LAMC1, RSL1D1, GFER, PER3,
TLR1, TAFA2, STAT1, DHX33, WDR77, TNRC6B, ST6GALNAC6, APOLD1, CPLX3, CCDC150, RFFL, SUOX, ZNF800, NEMP2, MTHFD1, PAAT, NPLOC4, CDKL1, KLHL28, FOXN3, KANSL2, PRRC1, FGF18, FRYL, MGRN1,
ASRGL1, RCC1L, SORD, MRFAP1, NEDD1, ADCY3, BICDL1, LRRC23, ANPEP, MPI, CIZ1, RPF2, BHLHE41, TMEM268, EIF2AK4, LLGL2, NACC1, CNTNAP2, EHF, NAPG, DDX39B, ENOSF1, CASZ1, PDE6G, PEX14,
RPS15, ATP6V0D1, DTD1, CCNC, RHBDD2, ACTR1A, ST3GAL4, BMS1, STMN3, TRPC4AP, NFIB, CYGB, SKAP2, SETD1A, HNRNPL, COX8A, ABHD8, PDGFD, PLCD4, GLIPR1L1, MYBL1, DPH2, BACH1, TMED1, EIF2S3,
SEMA3C, SPATA31E1, LNPK, RNF213, ARFGAP3, MAP2K4, AGFG1, KAT2A, DPP8, CALB1, ZNF136, EDEM2, AP3S2, P4HB, BCL2L11, H2AC6, SPINT3, DAPK2, HES1, OTOR, SRFBP1, C2CD2, PHF21A, CFAP96, PAQR3,
OTOP2, PFDN4, KIAA1586, UBA2, YOD1, GRIN1, UBE3C, PRMT1, CNGB1, CFAP95, NRTN, TTC33, CCDC125, ATXN2, EIF5B, TMEM208, MEX3A, EVPL, HEXD, GPATCH2, FBXW7, ZNF233, PIEZO1, CEP85, SELENOP,
CLCN7, LDAH, ABCF2, TESMIN, AP4E1, NOP10, SOAT1, PI4KA, ITPK1, PC, NSFL1C, KDM5B, RBBP9, GK5, ZNF581, CNNM4, YPEL2, LYPD6, ZNF143, CTSH, PSD2, C8orf33, NOL8, ZNF547, VIP,
EEIG2, MORF4L1, RNF212B, RPL31, POLR2D, ZNF776, TBC1D10A, COL4A5, NAAA, PRRT3, ESRRB, UNG, CREB3L2, IL1RAPL1, BRPF3, TRMT61B, CHST8, KANK2, SOCS2, PRRC2C, WDR11, MRM3, PRMT5, TSC22D1, NEDD8-MDP1,
SF3B5, NKIRAS2, SDCCAG8, AFDN, HRK, ENTREP1, NUDT14, MYO1C, COPS6, ARGLU1, STAG3, FGFR2, GPATCH2L, RPS13, CEP41, NOX4, MTMR12, TTC39A, CCNI, GNAL, PEX2, ADSS2, CFAP20, RNASEH2A, TMEM45A,
GAS2, DHPS, MTG2, ESCO2, C5orf24, TRAPPC2B, VSIR, TDRD7, AQP4, NXPE3, ITGAL, SETD5, SYPL1, TMEM61, OGT, USP43, FOXA3, GINS4, MNAT1, TP53INP1, PIGC, TNPO1, RC3H2, CELF6, SGK3,
EFTUD2, MTMR2, FBXO45, DUS3L, CCDC66, RIPK4, GPX1, RELN, PTPRF, SSR2, RRAGA, KLK2, FCSK, STX10, MASP2, ATRX, STOML1, TRIM23, ANP32A, TASL, LPIN3, SERINC4, TRIP4, TAPT1, MPRIP,
DNAJB4, PTP4A1, AGAP1, KRABD3, ZBBX, GMDS, GBA1, OMA1, ZNF3, KRTAP13-2, LAMP1, TBX6, PBX1, LMO7, ABCC5, TMTC3, PRSS16, CHD1L, EPB41L3, TNIP2, CELF1, GIMAP2, ZNF391, ST20, CPLX1,
KCNJ5-AS1, NUDT1, EPN1, SAMD12, CYB5R4, CSNK1D, DENND1A, C2orf80, NFE2L1, CPSF4, PARN, YES1, HSPD1, TRGV4, CCT4, DLEU1, EXOSC3, ENDOV, L3HYPDH, LRRC49, OR51A2, PPP1R14C, PTPRK, KRTAP9-6, RPF1,
GABPB1, ZNF714, PAXBP1, TGM1, ZNF837, GBP1, RASAL3, CMSS1, FAM174B, RABGGTA, POLR1G, TMPRSS3, COX17, EEF1A2, HNRNPF, USP22, ATRNL1, MUS81, COL9A2, COPS9, EIF4A1, FOXL2NB, GLRA1, CCDC88C, WIZ,
SATB2, LRRD1, NEUROD2, H2AC12, EXOC2, MIF, SH3BGRL2, ELL3, FMO5, NLRP14, KIAA1143, BLOC1S5-TXNDC5, ERCC1, SMU1, CHMP3, CTU2, MKLN1, DRAM1, MATR3, ATPAF2, CTNNB1, MUTYH, DNHD1, AURKA, EARS2,
PGGT1B, MEPCE, MAPKAPK2, ULBP3, PSMF1, LETM1, PRKCH, FBF1, BNIP2, IST1, GLB1L2, STC1, EI24, SPAG9, NUP50, MPHOSPH6, QRFPR, VPS45, TSHZ3, VPS51, ZNF286A, RPL37, ZNF280C, DYRK4, SEC14L5,
SURF4, IGF1R, SLC60A1, DNAH10, MRPL3, HOMER2, TACC3, PRCC, TAOK3, PPP1R12C, NCAM2, CHD2, GLUD1, CHCHD1, TEX48, FOXA1, BLOC1S6, KIF20A, SLC14A2, CADM1, CDYL, CLYBL, LTB4R, ENTPD5, UGT2B10,
STK32C, RRS1, CDK14, ETV2, MAML3, NLRX1, RAB11FIP2, MMP2, ALAS1, PXYLP1, SCN2A, APEH, STYXL2, ASTL, TRIM16
